Set: PMC3669416-pone.0064838.s001.xls-wHTT-ERBB3 ERBB3
Species: Homo sapiens
Database: Enrichr library Rummagene kinases
Study: PMC3669416
Set type: gene sets mined from supplementary tables of open-access papers
Resource: https://rummagene.com/

Genes (108):
- SPEN (spen family transcriptional repressor)
- KAT2B (lysine acetyltransferase 2B)
- SMARCC2 (SWI/SNF related BAF chromatin remodeling complex subunit C2)
- DLGAP3 (DLG associated protein 3)
- TUBG1 (tubulin gamma 1)
- KDM1A (lysine demethylase 1A)
- MCL1 (MCL1 apoptosis regulator, BCL2 family member)
- CASP6 (caspase 6)
- AGO4 (argonaute RISC component 4)
- MAP4K3 (mitogen-activated protein kinase kinase kinase kinase 3)
- CASP8 (caspase 8)
- GRIN2A (glutamate ionotropic receptor NMDA type subunit 2A)
- AGO2 (argonaute RISC catalytic component 2)
- ZEB1 (zinc finger E-box binding homeobox 1)
- CASP3 (caspase 3)
- HGS (hepatocyte growth factor-regulated tyrosine kinase substrate)
- PSMA6 (proteasome 20S subunit alpha 6)
- UBE2I (ubiquitin conjugating enzyme E2 I)
- KMT2A (lysine methyltransferase 2A)
- IPO8 (importin 8)
- EGFR (epidermal growth factor receptor)
- INSR (insulin receptor)
- SP1 (Sp1 transcription factor)
- CREBBP (CREB binding lysine acetyltransferase)
- TRAF3 (TNF receptor associated factor 3)
- MAP3K11 (mitogen-activated protein kinase kinase kinase 11)
- BIRC5 (baculoviral IAP repeat containing 5)
- LRP8 (LDL receptor related protein 8)
- CTBP2 (C-terminal binding protein 2)
- PRKAR1A (protein kinase cAMP-dependent type I regulatory subunit alpha)
- TPR (translocated promoter region, nuclear basket protein)
- SREBF2 (sterol regulatory element binding transcription factor 2)
- DDX20 (DEAD-box helicase 20)
- SENP3 (SUMO specific peptidase 3)
- MAP3K4 (mitogen-activated protein kinase kinase kinase 4)
- ODF2L (outer dense fiber of sperm tails 2 like)
- UBC (ubiquitin C)
- ADRB1 (adrenoceptor beta 1)
- TBP (TATA-box binding protein)
- HDAC1 (histone deacetylase 1)
- NRIP1 (nuclear receptor interacting protein 1)
- GRIN2B (glutamate ionotropic receptor NMDA type subunit 2B)
- MDM2 (MDM2 proto-oncogene)
- HDAC2 (histone deacetylase 2)
- AFDN (afadin, adherens junction formation factor)
- BRCA1 (BRCA1 DNA repair associated)
- GTF2E2 (general transcription factor IIE subunit 2)
- YWHAG (tyrosine 3-monooxygenase/tryptophan 5-monooxygenase activation protein gamma)
- SORBS1 (sorbin and SH3 domain containing 1)
- EIF6 (eukaryotic translation initiation factor 6)
- CTBP1 (C-terminal binding protein 1)
- HDAC9 (histone deacetylase 9)
- KCNJ18 (potassium inwardly rectifying channel subfamily J member 18)
- SUMO2 (small ubiquitin like modifier 2)
- TP53 (tumor protein p53)
- SEMA4C (semaphorin 4C)
- PRKACA (protein kinase cAMP-activated catalytic subunit alpha)
- KCNA2 (potassium voltage-gated channel subfamily A member 2)
- SUMO1 (small ubiquitin like modifier 1)
- DNM1 (dynamin 1)
- BIRC2 (baculoviral IAP repeat containing 2)
- NFYC (nuclear transcription factor Y subunit gamma)
- SIN3A (SIN3 transcription regulator family member A)
- DLG1 (discs large MAGUK scaffold protein 1)
- MAPK7 (mitogen-activated protein kinase 7)
- ERBB3 (erb-b2 receptor tyrosine kinase 3)
- DLG4 (discs large MAGUK scaffold protein 4)
- CFLAR (CASP8 and FADD like apoptosis regulator)
- MAP1A (microtubule associated protein 1A)
- HIRA (histone cell cycle regulator)
- KDM5C (lysine demethylase 5C)
- SIN3B (SIN3 transcription regulator family member B)
- KCNJ12 (potassium inwardly rectifying channel subfamily J member 12)
- NCOA3 (nuclear receptor coactivator 3)
- MAPK8IP1 (mitogen-activated protein kinase 8 interacting protein 1)
- KCNA1 (potassium voltage-gated channel subfamily A member 1)
- SATB1 (SATB homeobox 1)
- WIPF1 (WAS/WASL interacting protein family member 1)
- GTF2B (general transcription factor IIB)
- HDAC4 (histone deacetylase 4)
- MECOM (MDS1 and EVI1 complex locus)
- EP300 (EP300 lysine acetyltransferase)
- HDAC6 (histone deacetylase 6)
- ACTN2 (actinin alpha 2)
- HSPD1 (heat shock protein family D (Hsp60) member 1)
- IKZF1 (IKAROS family zinc finger 1)
- CACNG2 (calcium voltage-gated channel auxiliary subunit gamma 2)
- RBM4 (RNA binding motif protein 4)
- IKZF4 (IKAROS family zinc finger 4)
- APC (APC regulator of Wnt signaling pathway)
- SMARCA4 (SWI/SNF related BAF chromatin remodeling complex subunit ATPase 4)
- EXOC4 (exocyst complex component 4)
- PTK6 (protein tyrosine kinase 6)
- HSD11B2 (hydroxysteroid 11-beta dehydrogenase 2)
- GIGYF2 (GRB10 interacting GYF protein 2)
- DISC1 (DISC1 scaffold protein)
- TBKBP1 (TBK1 binding protein 1)
- HDAC3 (histone deacetylase 3)
- REST (RE1 silencing transcription factor)
- SMARCE1 (SWI/SNF related BAF chromatin remodeling complex subunit E1)
- BLM (BLM RecQ like helicase)
- CLTC (clathrin heavy chain)
- CTTN (cortactin)
- DYNLL2 (dynein light chain LC8-type 2)
- PRKN (parkin RBR E3 ubiquitin protein ligase)
- WAS (WASP actin nucleation promoting factor)
- DLG3 (discs large MAGUK scaffold protein 3)
- NCOR1 (nuclear receptor corepressor 1)
